# Retrosplenial area, lateral agranular part, layer 6a

Organism: Mus musculus (genes given as human orthologs)
Source: Harmonizome dataset Allen Brain Atlas Adult Mouse Brain Tissue Gene Expression Profiles
Set type: tissue
Association: gene-tissue associations by differential expression of gene across tissues
Measurement: gene expression by in situ hybridization

High expression (591):
DNAH10 SH2B2 CD2BP2 CAPN13 FHIP1B SPAM1 VPS13A BPIFB2 ACOT9 FGF5 ZNF175 LOC100129924 SOX17 TRPA1 TG SMYD5 HAS2 SMPDL3B LYRM1 PFKP PIM3 CFAP251 SACK1F MAP3K9 KBTBD12
LAMC2 DACH2 SLC39A8 FMO3 ADNP2 ST6GALNAC2 PRND TAF2 BORCS6 EID2 VTI1A S100A4 CAMP DENND6A SLITRK1 CCDC90B HMGCR DEPDC1 ACYP1 CLK3 RAB6B SLC61A1 CD84 LIPG CREBBP
POPDC2 ALG9 NFKBIB PRAP1 SNCB RAB11FIP4 LPCAT4 HUS1B CDIPT BCL7A GADD45B KIF2C TAS2R13 POLR2H PTPN23 SLC10A1 FGF6 SLC16A7 TRIT1 SLC27A5 GPI INTS14 DHPS PRR16 ZNF606
PSD3 OR2C1 MTERF2 GLT8D2 HERC4 SYT8 NPNT NHERF4 CHRNG SLC28A1 BSN DCTN6 FOSB LDB2 RFX2 MTO1 MAFF SRD5A2 POFUT3 TINF2 RNF126 TRPV1 NHEJ1 ELP5 SLC46A1
GLP2R LOC102723903 PSMC3IP LDHA SPATA2 ARMCX3 ZNF260 IQCF1 STAT4 ALDOA PGAM5 ARNT2 PIK3R2 RAB5B NOC4L TBR1 MMP27 BCL2L14 NGRN HKDC1 OPN1LW PPP1R14D RNF7 TRAPPC12 ZSCAN30
SLC14A2 CBX1 H2BW2 TPPP GALNT9 MADD DCLRE1B PI4KA SMTNL1 SCAMP5 FBXL14 GATD1 GRK6 DPF1 HES5 DKK3 CD2AP CCN1 LDHC UBTD2 KRT80 MEF2D MYBL1 RCN3 PRDM15
TMEM200A SUSD5 DENND5B LOC100129520 ELOVL2 RAI1 RNF24 UQCC4 MAK16 ASAP1 MMP1 UQCRQ CARS1 MB INPP5D IGSF9B NEUROG1 NUDT5 SCARF1 MCL1 PKN1 DTWD2 MSH5 ZYG11A LRRC52
ANGPT4 ZBTB42 QRFPR GATAD2B DHH GIPC2 L3MBTL4 NSMCE2 YBX3 ROCK1 CARNMT1 TECR BRI3 PTPRS STON2 TMEM151A SELENOK NLRP2 ADIPOR1 JADE2 STEEP1 SFT2D1 IFT140 IRF2 TBC1D21
DYNC2I1 ZNF334 ECT2 RHOC POLI TOGARAM1 SEC11A FAM151B FADD BAK1 SDK2 DPP10 IFNB1 NAF1 ARHGAP1 TRIM54 OPA3 ZNF627 HEATR3 TBC1D30 LINGO1 SLC2A2 BHLHE40 MSRB3 TECTA
OPN1SW KCTD13 MMP19 DCLK1 CTRC FLRT1 CDH19 PPME1 STRN4 FMR1 RAB3D DMRT2 PDXP SLC5A6 TRIM47 CLPS MECP2 SLC38A5 TMEM217 GNL3 SAP30BP IGFBP4 DUSP3 NCF4 TICAM2
SLC25A46 CLSTN3 MAN2C1 SYP SIRT1 ARL16 JCAD CXCR3 MTERF1 FCN1 CSTA TNKS2 OXCT1 FXYD4 CELA2A UGT2A2 CPNE8 CCR5 GLMN CHRNB1 ISG20 NFIX TENT4B IFRD1 ZNF22
PDLIM1 DPEP2 FLAD1 CD34 ETV2 SLC39A10 ANTXR1 SMARCE1 HERPUD2 HAGH TRIB1 ELP6 CHRM3 LARP4B PMS2 POP1 RUMY1 ATP1A1 MINPP1 VIPR1 SPATA25 CCDC80 RXYLT1 CHMP4C TMEM119
POMGNT1 MISP GPR34 NLN IL23A PTPN20 ZNF569 CAMK2A ZFP37 ACVR1B AP4S1 NPM3 DIAPH3 SCHIP1 NR4A3 C1R LRATD2 RANBP9 IER5 ZFP36L2 JSRP1 FAM13C DUSP6 CCKBR UPK3B
PGM2L1 DCAF12 PDZRN3 IL18 GMEB2 INSM2 R3HDM2 ITPRID1 CWC27 PHF21B RAB40B TRIM50 KCNN4 FAAP24 ACY3 GALNT15 CAD SSBP3 ARF1 DENND3 B3GNT3 LOC101928761 MST1R BLZF1 NAT2
TRIM32 TNRC18 RB1 TGM4 ACTG2 GZF1 BTBD10 KCNH3 CLEC18B DOHH PPM1H USP13 KBTBD4 INTU AQP2 SF3B1 CNTN3 SSTR4 USP30 SERTAD1 PRKD1 FAM228A BABAM2 AK1 EXOSC10
SAFB2 KLF9 C2orf80 TRIAP1 AGXT AP4E1 FRMD6 GAREM2 RNF141 CC2D1B RICTOR OBP2B ZIC4 NOP53 ARHGAP30 NDST3 KLRG2 PPAT ZSCAN5B SEPTIN1 ZDHHC24 ATP2B1 COL20A1 PPP4R2 CLCN2
ZNF566 ETV5 MED14 OR10S1 BRK1 ANTXR2 CCDC198 TEX10 NUDT16L1 FBXW5 HDAC9 CYB561 KLHL30 VPS4B PIK3C2G NSD3 HPS6 OSBPL10 HOXC8 CFTR STAM ADRA2C DTL BTBD1 DNAJC28
RBM41 MMP13 DVL2 BTBD8 ZCCHC2 FANCI HSF2BP ATXN3 GIPC1 APBA3 FAM167B ROCK2 FAM117B PPID COA8 KCNQ5 PDE1A REG1B CDH11 PIN1 GALE SATB2 STXBP5 BCOR CD207
EGR3 SPECC1L TCF23 CLEC5A SNW1 CD7 ZBTB16 EPHB6 NCOA5 TCAP NRN1 HACD2 ZBTB35 TMEM132D NAIF1 STARD8 PLEKHG4 SCN2A MIF4GD UNC13A CDS1 TRA2A CERS1 SLC26A4 SULF2
ANGPTL1 LRRC4C PRKCB ITGBL1 SYTL2 CDKN1A IL21R DUSP14 ANKRD61 CHN1 RNF169 SLC19A3 LRRC3B CDC25B ZDHHC16 NUDT17 CASP8 GARIN2 CD36 VPS4A CXADR TRAF4 SNX25 PSMG2 BMERB1
FAF2 TNFAIP6 VSIG4 GCDH EDN2 CDCA3 SMIM24 FAM76A CENATAC FUT9 SIL1 ART1 CNNM1 ARL13B CTDSPL2 PXMP4 CNKSR1 SERTAD3 FBXO5 DOC2A MARCHF9 LOXL3 ING2 DNAH8 PGAP6
KCNB1 ARCN1 SMARCA4 MAP3K5 GAL3ST4 CCR4 PHF24 PKNOX2 FBXW7 DCLRE1A CEND1 SRARP KRT77 SPRY2 POLG CSRNP3 DIRAS2 KCNK15 RRM2 MAPRE3 TSTD1 CRYL1 POP7 KLK7 FANCC
GPR87 DKKL1 DNAJC14 RAB6A UBE2W GMPPB HIVEP1 ANKRD40 SHBG ZNF426 HIVEP3 DTX4 WDR83 RPE65 HPN PER1 TANC2 DDHD2 PPIL4 TYRP1 PURB KRT36 MAN2B1 CYP4F2 GBP4
MPHOSPH9 PRAG1 PPP3R1 CMIP KIAA1549L DBNDD2 THAP7 CFAP184 CATSPERZ PPP2R2C DHRS7B MMP20 OTUD6B ZNF704 CHODL SLC60A1

Low expression (644):
FAM227B, ASF1B, ABHD5, PIGV, METTL18, GHDC, CATSPERB, COLEC12, OR1N2, TMEM205, OSGIN1, CAV1, POU4F3, CNOT6, KATNA1, ARHGEF16, FZD4, PRELP, SEC31B, CCDC83, KCTD21, RNF151, SPAG1, RFXANK, CUL7,
POLR3C, ATP2C2, EDDM3B, FOXA1, ABCG2, DPY19L4, ALS2, SLC16A4, POU2F1, SEMA3D, LRP5, SRPRA, LAMB2, VIT, PAG1, TMLHE, VMO1, ARHGAP24, KCNE4, H1-8, BAZ2B, ABCD4, MED8, GAL, MBTD1,
SLC5A11, TBC1D4, TMEM176A, EXO5, CCRL2, MICOS10, LRRC8E, CLN3, BCL2L10, PKD2L2, OR4C3, PARVA, MARVELD2, IL6R, HOXC4, GALNT1, PRXL2C, SNRPD2, LYZL1, MOGAT2, MARCHF3, PANX3, FGL1, GFI1B, LOC100507656,
OR4C45, ELOC, TSPAN4, HSF2, GPRIN2, KCNK13, MDC1, MIP, PCGF1, CDH16, CRYBG3, TMEM209, LIG1, TRIML1, SIGLEC1, IL13RA1, CEP41, DLK1, PELI3, TRAF3IP2, MYLK, ZDHHC12, ACADSB, STOM, GCKR,
PIRT, GK, INSRR, GTF3C5, MGME1, LIN9, LOC730159, PTGR2, UNC13D, CCNJ, TBX10, NMU, ZNF502, TGIF2LX, CCL28, TMEM97, GPR45, IPO13, MRPL57, ITIH5, TPP2, NAA16, METAP1D, CCR8, SLC15A3,
FGB, ARMH4, YTHDF3, STEAP4, NPHS2, HADH, DGKA, RAB43, HAUS8, ODAD2, FAM90A1, MMUT, MRPL27, ATG4A, TMEM207, IFT52, TRPC7, TMEM53, TTC12, CREB3L3, C9orf43, TRIB3, NELFE, INO80C, RCC1L,
EN1, RNF223, CLPTM1, TMEM171, TNK1, MKRN1, NID1, ZNF780A, ADI1, VEGFD, ADAMTS12, SLC2A4, CYSLTR1, C11orf97, SERPIND1, HLA-DQA1, BCAT2, FAM227A, PATZ1, MPPE1, CFAP298, ADAM28, DHX34, FBRS, IRGM,
SDC4, FIMP1, COL5A2, DGKQ, CATSPER3, TGFB2, CCDC169-SOHLH2, ERAP1, FLII, LILRB3, TMEM219, TXNDC2, FAM217A, CUBN, HOXA4, OLFML1, SCARB1, NAGA, INTS3, ETAA1, SNX20, CXCR4, CST3, TWSG1, IGSF1,
MMP9, MOV10L1, KARS1, RUFY4, EVI2B, LILRB4, EPB41L4A, CLCA1, DNASE2, PFDN2, PLCH1, PRORP, AIF1L, VPREB3, EFEMP1, KRT31, DHRS7, BCAR1, SLC37A2, MICU3, RHOD, ENTPD2, TMEM225, IFT70A, SLC25A10,
PTS, MRPS5, COL11A1, CCDC78, KCNA10, CLDN17, CRADD, APOE, EEF2, ASB2, HAS1, SLC26A11, HIF3A, CCT2, ASCC3, CRYGB, OLFM4, REX1BD, CPN1, POLD2, FKBP14, NELL1, CTLA4, CACUL1, COX18,
PRELID3B, GLMP, AAAS, STAB1, EHHADH, TOP3B, PLEK2, MRPS28, ACAA2, GPC6, HSPB6, TIMD4, SCGB3A2, IFRD2, TM7SF2, PWP1, VWA1, BBOX1, OTC, SLC4A4, CDH5, DYTN, ALDOC, GPN3, SRXN1,
PROX2, SLCO6A1, AIMP2, DLX3, GEN1, CA3, SPATA7, PLEKHF2, ERMAP, HSPB8, FRMD4A, CDK5RAP1, SELENOV, PAICS, C1orf115, PLBD1, UTP6, PRDM6, ACE, PAX9, NACA, HOMER3, SF3A1, SLC26A2, RNF224,
C3orf38, ZUP1, MYBBP1A, RHBDF2, MEF2B, HS1BP3, SLC12A1, GALC, CLDN9, ZBTB20, TMC4, UGT2B28, BTNL2, ELMO3, IRF1, APOOL, GPR137, AGPAT2, TAS2R42, LGALS8, MAPK1IP1L, TEX12, SLC22A6, CDX2, LRCH1,
PIGF, F2, SERPINA1, GFAP, TMPRSS12, PTTG1IP, CHEK1, CTXN2, ZFP42, CD96, FAM120B, NFKBIE, ELOVL5, NRROS, CFAP299, TMUB1, F2R, SMIM23, PIK3R4, FAM162A, MTRF1L, LAMA1, DBI, FAAP100, AKAP14,
YIF1A, CAPZA1, TNS2, SLAIN1, C19orf38, ERCC6L, SLC6A13, IDNK, AP1M1, BHLHA15, FASN, RAB34, DHRS7C, PRKCD, E2F6, VWF, TXNDC5, DAAM1, ADAMTS19, DCHS1, PDK4, USB1, CAPZA3, TRABD, SLC67A2,
ATP6V1C1, SLC25A24, SLC22A8, OR11H6, RIN2, BEST2, CANT1, FRG1, MIA2, CFAP418, EGLN2, RNPC3, COPA, BTG4, TREX1, MRNIP, PPCS, ZNF598, QKI, OSM, ZNF618, STK33, SLFNL1, CLDN5, ACMSD,
TMPRSS6, MGARP, TMEM35A, EVA1A, PNMA3, TRIM42, NFE2, INMT, DENND5A, CTNNA3, IQCB1, DTNBP1, DHX40, IMPG2, FETUB, POFUT2, ERCC4, COL4A4, AXIN1, HMOX1, IRF6, PNPLA2, BCCIP, KCNE2, EXOSC2,
KRCC1, PHACTR2, CHRNA7, TASL, PARD3, OR52I2, SVOPL, RNF207, NLRC5, CLPX, ALKBH1, CCL19, REST, ZSWIM3, CDRT4, NUP43, ALDH18A1, CD86, NMB, SPACA4, UNCX, RBM39, AQP4, KIF23, EHD4,
ADCY5, CEP192, SDC2, STPG4, SEC16A, EPHX1, LEF1, ENPP4, CDHR1, SLC25A18, ANKRD28, SERPINB12, DNAH11, RAD9B, SAV1, ANGPT1, BICC1, TFAP2E, KCNJ13, AKR1B10, TPPP3, C1QTNF9B, TUBGCP4, EPB42, ENOX2,
AHCY, HSPA4L, TRAM2, WDR43, HPSE2, FAM170A, MCUR1, LRRC1, TRAPPC5, RPS13, D2HGDH, LGALS9B, DYRK1A, GSDME, RRM1, PALB2, KL, ORMDL3, FCGRT, DDC, USP40, RAG1, COL6A6, TMEM38B, FAIM,
GTF2E2, AP1G2, MAGEB18, AEBP1, SDHA, FAM111A, FAHD1, ACSL3, NGDN, PCSK6, DPH2, UBQLNL, QNG1, ANAPC13, CELA1, P2RX3, BAMBI, RTP2, SFRP2, ISY1-RAB43, FAH, RHOQ, TIGD5, CSHL1, ZNG1A,
SLC30A7, RPL12, MAOB, CCL11, AGBL3, CERS3, AURKAIP1, HPX, DAAM2, TMPO, FBXO43, C6orf136, TTR, COX11, SERPINA3, HCRTR2, AK3, ZNF474, GJA1, WFDC2, SDR9C7, SLC26A6, GTF2H2, HARS2, ARAP1,
CDH17, NLRC3, NLRP9, ALPG, SLC39A12, CBLIF, TKTL2, COX10, BBS2, ANKRD35, RUSF1, DNER, IFT46, LDOC1, IL21, RGS3, MRPL17, NAALAD2, TMX1, MAP3K19, OR51B6, CARM1, ITGA2B, EPHA2, COL1A2,
MCOLN3, FHL1, HSPB1, EID3, DNAJB12, SPATA13, GMPS, PDGFRL, MEPCE, PLA2G4A, ARMC2, CLK2, KHK, ALOX12, FZR1, TMEM185B, SLC5A2, RPUSD4, DGLUCY, CISD3, XDH, CLEC12A, NHS, ZDHHC11, KIF5B,
BOLA1, SPTSSA, OXLD1, ANKRD55, MRPL45, ATOSB, MUC13, MAST4, MYCBPAP, PIGP, FIRRM, GDF10, PCNX3, ZXDC, UQCRC1, GNA14, UCP2, FAU, WDR55, CPSF4L, SLC6A18, FIGN, PCBP3, BLTP2, GLIS2,
NECAB2, PBLD, POLR3E, AP3B1, CASKIN2, ERBIN, TMEM101, CLEC16A, ZCCHC8, TCTA, TRIR, RRAD, LDHD, HINFP, DACH1, THOC3, CCNA1, CRIPTO, DNTT
